# heterotrimeric G-protein binding

Organism: Dictyostelium discoideum
Source: Gene Ontology annotations
Aspect: molecular function
Evidence codes: IDA direct assay

Binding to a heterotrimeric G-protein.

Genes annotated directly (1):
- DDB_G0271086 (hypothetical protein): enables, IDA PMID:27044073

Identifier: GO:0032795
Parent terms: is a protein-containing complex binding
